Organism: Homo sapiens
Source: Harmonizome dataset Phosphosite Textmining Biological Term Annotations
Set type: biological term
Association: protein-biological term associations by occurrence of biological term in abstracts of publications describing phosphosite on protein
Measurement: association by text-mining

Genes (143):
HSPA1A, HSPB6, CARHSP1, MSN, BRAF, STIP1, CHEK2, TP53, AKT1, PAH, SYN1, ATG13, THEM4, CAV1, FHIT, ULK1, LIMK1, BCR, MAPK8, JUN, YBX1, RAF1, NFAT5, MARCKS, PDIA3,
CDC37, SRC, RPS6, CBL, PTK2, RACK1, PAK2, AKT2, NR3C1, FOXO1, KRT8, GRIA1, WWOX, CDKN1A, MAPK3, H3C1, CREB1, PRKAA2, FKBP4, MYL12B, LAT2, MAPKAPK3, HSP90AB1, PTPN6, MDC1,
HSPB8, HDAC5, NDRG1, EIF4G1, SRF, DAPK1, EEF2, MYL9, PRKAA1, ERN1, MAPKAPK2, ODF1, AIP, NR1H4, IKBKB, MAPT, STMN1, NFKBIA, STAT3, RIN1, KRT18, MTOR, MKNK1, MAP3K5, ZFP36,
PRKCD, PPP1CA, MOK, MAPKAPK5, PXN, BAD, PTGES3, NUCLEOLIN, TSC2, MAPK14, PDPK1, AQP2, SQSTM1, CHUK, PRKD1, SUGT1, ELAVL1, NOS3, SMAD3, G3BP1, AGER, FER, TELO2, PRKCI, EIF2S1,
PTK2B, ACACA, HSPA5, CRYAB, DLG1, HSF1, ODF2, MAPK15, ALOX5, GSK3B, MAPK1, RAD17, ESR1, HSF4, TAB1, PPARGC1A, HSPB1, EIF4EBP1, SP1, IRS1, NTRK1, PAK1, RB1, HSP90AA1, VIM,
GTF2I, P2RX7, GSK3A, PNCK, STAT1, EIF4E, ERBB2, CFL1, RCSD1, YWHAZ, RPS6KB1, KRT17, MDM2, CHEK1, LSP1, SGK1, LCK, NR1I2

Set: shock
